# NAD+-protein-glutamate ADP-ribosyltransferase activity

Organism: Danio rerio
Source: Gene Ontology annotations
Aspect: molecular function
Evidence codes: IBA biological aspect of ancestor; IEA electronic annotation; ISS sequence or structural similarity

Catalysis of the reaction: L-glutamyl-[protein] + NAD+ = 5-O-(ADP-D-ribosyl)-L-glutamyl-[protein] + nicotinamide.

Genes annotated directly (2):
- parp1 (poly (ADP-ribose) polymerase 1): enables, ISS; IBA; IEA
- parp2 (poly (ADP-ribose) polymerase 2): enables, IBA

Identifier: GO:0140807
Parent terms: is a NAD+-protein mono-ADP-ribosyltransferase activity
